# Lymphangioleiomyomatosis, Lung

Organism: Homo sapiens
Source: singleCellBase
Tissue: Lung

Markers, PMID 32603599 (3):
- CTSK (cathepsin K)
- PMEL (premelanosome protein)
- VEGFD (vascular endothelial growth factor D)

Papers: Single Cell Transcriptomic Analysis Identifies a Unique Pulmonary Lymphangioleiomyomatosis Cell
